Organism: Gallus gallus
Source: miRDB v6.0
Method: targets predicted by MirTarget, scored from 50 to 100; a score above 80 is most likely real

Predicted targets, score 80 to 90 (4):
- CHMP2A (charged multivesicular body protein 2A)
- IL17C (interleukin 17C)
- NDEL1 (nudE neurodevelopment protein 1 like 1)
- SGF29 (SAGA complex associated factor 29)

Transcript models since retired from RefSeq, score 80 or more (3):
XM_015273064, XM_015273066, XM_015274291

microRNA: gga-miR-1456-3p
